Organism: Homo sapiens
Source: ChEA3, GTEx co-expression library
Content: the 300 genes whose expression follows the factor's most closely across GTEx samples

Co-expressed genes (300):
ZNF461, ZNF420, CEP295, ZNF569, ZBTB41, MTBP, ZNF382, INTS2, ZNF568, ZNF614, GPALPP1, POLR3F, ZNF286B, ZNF175, OBI1, GNPDA2, ZIK1, ZNF607, ZNF709, USP45, PAXIP1, ZNF549, ZNF567, ZNF596, ZNF510,
ZNF585A, ZNF566, ZNF519, KPNA5, PSIP1, RPAP2, ZFP82, ZSCAN12, SPIN3, ZNF790, TUBGCP4, ZNF112, ZFP37, ZNF286A, ZNF221, APPBP2, NAE1, ZNF721, TNKS, GLMN, BDP1, ZNF337, ZNF470, KIAA1586, RBFOX2,
WAC, PGBD1, BPTF, ZMYM4, ZNF30, MTCL2, RUFY2, LINC02693, TOP2B, CCDC175, ZBED8L, ZNF793, KCND2, PIK3C3, ZNF702P, MTCL1, ADAM22, ZNF283, ALS2, BBS7, HACE1, NKAPD1, NRXN3, STARD4-AS1, ZNF583,
RAPGEF6, ZNF285, ZIC5, C2CD5, C10orf88, ZIC3, STRC, STXBP5L, MAPK8, NREP, OIP5-AS1, TAS2R4, ZNF197, ZIC4, CAMK4, DNM1L, UPF3B, C20orf204, GPR137C, NF1, PURB, ZNF132, EN2, CLVS2, B4GALT6,
PAFAH1B1, KCNC1, PAX6, PPFIA4, VSX1, CAND1, MGA, GABRA6, PKD1, MBLAC2, SLC35F4, MYT1, SCN2A, PCDHGC4, NUDT21, RUNX1T1, MBD5, KCNK9, VN1R1, CNPY1, HECTD4, NPTX1, ANKRD13C, FSTL5, SPOCK1,
LINC00304, TIAM1, GRM1, TRIM67, ETV1, AKAIN1, CEP170, KMT2A, WSCD2, GRID2, MAPKBP1, FBXO11, LAS1L, KCTD2, GSTCD, MAB21L1, SRRM4, RGS17, ZIC2, BARHL2, METTL6, SLC24A5, MEGF11, PCDHA8, TOGARAM1,
MICAL2, ZNF521, SYT2, ENO2, FAM218A, RFXAP, ZNF225, RBFADN, ZNF354C, ATF2, GACAT2, TAS2R14, CLASP1, ICA1L, LINC01772, ZFP2, CBLN1, DIRAS2, DNAJC9, ZKSCAN5, SHF, CHN2, PRRT2, NEUROD1, GPATCH8,
SASS6, XKR7, EML5, CACNA1A, GRIK2, MORN1, ORC4, CA10, CDH18, ZNF547, EFR3A, ZNF738, SUPT16H, CALN1, TMEM266, TSLIG3B, SMARCAD1, TMEM145, MMP24, CROCCP3, KRABD5, ZNF391, MATR3, LRRC74BNL, MIR124-1HG,
DYNC1H1, IGDCC3, PCLO, SKOR1, FAM216A, TMEM178A, SLC35B4, ZNF260, ARHGEF33, ZFP28, ZNF253, ZIC1, MCM3AP-AS1, PCDHA9, ZNF790-AS1, ZNF235, RBFOX3, SHISA8, SNAPC3, ZNF681, ZNF157, ZBED8, UNCX, SRRM3, ZNF528,
LINC02210, ZNF484, NCR3LG1, ZBTB18, ABCG4, ZKSCAN8P1, ZNF781, ZNF91, USP1, OPRM1, UPF3A, TMC2, MTMR9, GRM4, ZNF329, PCDHA5, CEP97, SYT4, NRXN2, NBEA, PSD3, CASP8AP2, CRTAM, RTTN, MAP3K12,
PAK5, PPIP5K1, LINC02054, SLC8A2, CNOT6, ZNF570, GTF2A1, MICU3, PARP2, RIMS1, ZNF527, CBLN3, VAX2, RSF1, KCNA1, UNC80, FAT2, PAQR3, GABRD, RELN, SH3GL2, UBAP1L, CATSPER2, OR1F1, TRIM9,
TFAP2E, ADAM20P1, SCRN1, CLK4, KBTBD3, POLB, PTCHD1, UBTD2, ZP2, CADPS2, CAMKK2, CACNB4, ZNF879, GTF3C4, PCDHA2, ACVR2B, CKAP5, HLTF, LUC7L3, GUSBP1, ZNF418, BARHL1, MDGA1, KLHL3, ADAM11

Transcription factor: ZFP30 (ZFP30 zinc finger protein)
